Disease: retinitis pigmentosa 89
Species: Danio rerio
Database: Alliance of Genome Resources disease annotations
Description: A retinitis pigmentosa characterized by onset of retinitis pigmentosa in the first decade of life and additional features of ciliopathy that has material basis in heterozygous mutation in the KIF3B gene on chromosome 20q11.21.
Identifier: DOID:0112146
Synonyms: RP89
Parent terms: is a autosomal dominant disease; is a retinitis pigmentosa
Evidence codes: IEA electronic annotation

Associated genes (1):
- kif3b (kinesin family member 3B): implicated via orthology, IEA based on KIF3B (Hsa)
